Organism: Schizosaccharomyces pombe
Source: PomBase single-locus phenotype annotations

Genes whose perturbation gives this phenotype (1):
- crm1 (karyopherin/importin beta family nuclear export signal receptor Crm1): crm1-467 (amino_acid_mutation, Not assayed or wild type, microscopy) PMID:29900664

Phenotype: decreased protein localization to nucleus during cellular response to tschimganine
A cell phenotype observed in the vegetative growth phase of the life cycle in which the localization of a protein to the nucleus is decreased during a cellular response to tschimganine.
Identifier: FYPO:0006744
Synonyms: decreased protein localisation to nucleus during cellular response to tschimganine; decreased protein localization to nucleus during cellular response to TMN; decreased protein localization to nucleus during cellular response to tschimganine during vegetative growth; reduced protein localization to nucleus during cellular response to tschimganine
Parent terms: is a abnormal protein localization to nucleus during vegetative growth
